PMC9637947-mmc3.xlsx-sign Down-Reg Tier II 50-Gene Name
Homo sapiens, Enrichr library Rummagene signatures

Study: PMC9637947
Set type: gene sets mined from supplementary tables of open-access papers
Resource: https://rummagene.com/

Labelled down (116):
AAK1 ABI2 ABLIM1 ADD3 AHSG AIFM1 ANK2 APEH AQP1 ARVCF ASAP2 ATP2B1 BASP1 BCKDHA BIN1 CALD1 CAMK2D COBLL1 CRIP2 CSRP1 CTNNA1 CYBRD1 DAG1 DMTN DOCK9
EEF1D EPB41L1 EPB41L3 EPRS1 FARP1 FILIP1L FLNA GAPDH HACD3 HSPB6 HUWE1 IRF2BPL KANK2 KANK3 KCTD12 KIF13B KLHDC7A KNG1 KRT8 LMNA LMNB2 LMO7 MARCKS MME MPRIP
MTFR1L MYH10 MYH11 MYH9 NDRG2 NES NEXN NHERF1 NIBAN2 NUMA1 OCIAD1 PALLD PALM2AKAP2 PALM3 PDHA1 PDLIM2 PDLIM4 PDPK1 PDPK2P PDZK1IP1 PEBP1 PGM2 PGM5 PKP4 PLA2G4A
PLEKHA6 PLEKHG3 PPP1R14A PRKAA2 PRKAR2A PRKAR2B PRKCA PRPF40B RAP1GAP RELCH S100A13 SERPINC1 SF3A1 SLC4A4 SLC9A1 SNTB2 SORBS2 SORBS3 SPTBN1 SRSF1 STX7 SYNPO SYNPO2 TALDO1 TBC1D4
TCEAL3 TCEAL5 TGFB1I1 TJP1 TLN1 TMOD3 TNS1 TNS2 TNXA TNXB TPI1 TPMT TTC7B VCL ZHX3 ZNF185
